microRNA set: establishment or maintenance of actin cytoskeleton polarity (GO:0030950)
Species: Rattus norvegicus
Database: miEAA, GO Annotations indirect mature

microRNAs (2):
rno-miR-133a-5p, rno-miR-141-3p
